Relations of Homo sapiens RIMKLA in curated interaction databases, through Pathway Commons

RIMKLA interacts with DHTKD1 (IntAct/BioGRID) [PMID 26186194, 28514442]; FGFR3 (IntAct) [PMID 32814053]; GSN (IntAct) [PMID 32814053]; HRAS (IntAct) [PMID 32814053]; HTT (IntAct) [PMID 32814053]; MOCOS (IntAct/BioGRID) [PMID 26186194, 28514442, 33961781]; RIGI (BioGRID) [PMID 32513696]; SFN (IntAct/BioGRID) [PMID 36931259]; YWHAG (IntAct/BioGRID) [PMID 36931259]; YWHAH (IntAct/BioGRID) [PMID 36931259]; ZNG1C (IntAct/BioGRID) [PMID 26186194, 28514442, 33961781].